oxidoreductase activity, acting on a sulfur group of donors, disulfide as acceptor
Caenorhabditis elegans, Gene Ontology annotations

Catalysis of an oxidation-reduction (redox) reaction in which a sulfur-containing group acts as a hydrogen or electron donor and reduces disulfide.

Identifier: GO:0016671
Synonyms: oxidoreductase activity, acting on sulphur group of donors, disulphide as acceptor
Parent terms: is a oxidoreductase activity, acting on a sulfur group of donors
Child terms with annotated genes: peptide-methionine (S)-S-oxide reductase activity (1); protein-disulfide reductase (glutathione) activity (3); peptide-methionine (R)-S-oxide reductase activity (1); L-methionine (S)-S-oxide reductase activity (1)
Aspect: molecular function
Evidence codes: IBA biological aspect of ancestor; IEA electronic annotation

Genes annotated directly (1):
- dnj-27 (DnaJ homolog subfamily C member 10;Thioredoxin domain-containing protein): enables, IBA

Genes annotated directly: enables, IEA (9):
F44E2.6 W04A4.3 ZK669.2 Y18D10A.2 C02D5.2 F37H8.5 ZK669.3 R07E5.4 pqn-48

Further genes annotated to more specific terms (3):
msra-1 txdc-12.1 txdc-12.2
